# Bardet-Biedl syndrome

Organism: Homo sapiens
Source: GenCC gene-disease validity submissions

Genes (26):
- ARL6 (ARF like GTPase 6): supportive (autosomal recessive, Orphanet) PMID:20301537
- BBIP1 (BBSome interacting protein 1): supportive (autosomal recessive, Orphanet) PMID:20301537 PMID:24026985
- BBS1 (Bardet-Biedl syndrome 1): supportive (autosomal recessive, Orphanet) PMID:20301537
- BBS10 (Bardet-Biedl syndrome 10): supportive (autosomal recessive, Orphanet) PMID:20301537 PMID:23219996
- BBS12 (Bardet-Biedl syndrome 12): supportive (autosomal recessive, Orphanet) PMID:20301537
- BBS2 (Bardet-Biedl syndrome 2): supportive (autosomal recessive, Orphanet) PMID:20301537
- BBS4 (Bardet-Biedl syndrome 4): supportive (autosomal recessive, Orphanet) PMID:20301537
- BBS5 (Bardet-Biedl syndrome 5): supportive (autosomal recessive, Orphanet) PMID:20301537
- BBS7 (Bardet-Biedl syndrome 7): supportive (autosomal recessive, Orphanet) PMID:20301537
- BBS9 (Bardet-Biedl syndrome 9): supportive (autosomal recessive, Orphanet) PMID:20301537
- CEP19 (centrosomal protein 19): supportive (autosomal recessive, Orphanet) PMID:29127258
- CEP290 (centrosomal protein 290): supportive (autosomal recessive, Orphanet) PMID:20301537
- CFAP418 (cilia and flagella associated protein 418): supportive (autosomal recessive, Orphanet) PMID:27008867
- IFT172 (intraflagellar transport 172): supportive (autosomal recessive, Orphanet) PMID:25168386
- IFT27 (intraflagellar transport 27): supportive (autosomal recessive, Orphanet) PMID:24488770
- IFT74 (intraflagellar transport 74): supportive (autosomal recessive, Orphanet) PMID:27486776
- LZTFL1 (leucine zipper transcription factor like 1): supportive (autosomal recessive, Orphanet) PMID:20301537 PMID:22510444
- MKKS (MKKS centrosomal shuttling protein): supportive (autosomal recessive, Orphanet) PMID:20301537
- MKS1 (MKS transition zone complex subunit 1): supportive (autosomal recessive, Orphanet) PMID:18327255 PMID:20301537
- NPHP1 (nephrocystin 1): supportive (autosomal recessive, Orphanet) PMID:24746959
- SCAPER (S-phase cyclin A associated protein in the ER): supportive (autosomal recessive, Orphanet) PMID:30723319
- SCLT1 (sodium channel and clathrin linker 1): limited (autosomal recessive, Franklin by Genoox) PMID:32253632; limited (autosomal recessive, LiferaOmics) PMID:32253632 PMID:37644014; supportive (autosomal recessive, Orphanet) PMID:32253632
- SDCCAG8 (SHH signaling and ciliogenesis regulator SDCCAG8): supportive (autosomal recessive, Orphanet) PMID:20301537 PMID:20835237
- TRIM32 (tripartite motif containing 32): supportive (autosomal recessive, Orphanet) PMID:20301537
- TTC8 (tetratricopeptide repeat domain 8): supportive (autosomal recessive, Orphanet) PMID:20301537
- WDPCP (WD repeat containing planar cell polarity effector): supportive (autosomal recessive, Orphanet) PMID:20301537

Identifier: MONDO:0015229
